amelocerebrohypohidrotic syndrome
Homo sapiens, GenCC gene-disease validity submissions

Identifier: MONDO:0009185

Genes (2):
- SLC13A5 (solute carrier family 13 member 5): supportive (autosomal recessive, Orphanet) PMID:27600704
- ROGDI (rogdi atypical leucine zipper): definitive (autosomal recessive, ClinGen) PMID:22424600 PMID:22482807; strong (autosomal recessive, Labcorp Genetics (formerly Invitae)) PMID:22424600 PMID:23086778; supportive (autosomal recessive, Orphanet) PMID:22424600; strong (autosomal recessive, PanelApp Australia) PMID:22424600 PMID:23086778; 1 more
